# TG(20:4(8Z,11Z,14Z,17Z)/20:1(11Z)/22:6(4Z,7Z,10Z,13Z,16Z,19Z))

Organism: Homo sapiens
Source: Harmonizome dataset HMDB Metabolites of Enzymes
Set type: metabolite
Association: protein-metabolite associations by manual literature curation
Measurement: association by literature curation

Genes (34):
APOA1 MGLL APOA4 DGAT2 CES1 CPT1B LIPA SLC27A1 MOGAT1 APOB CETP PLB1 PNLIPRP2 LIPC MOGAT3 CEL LIPF CPT2 APOE CPT1A MTTP LIPE PNLIPRP1 P4HB DGAT1
PNPLA3 PNPLA4 APOA5 MOGAT2 LIPG LPL CD36 APOC3 PNLIP

Link: http://www.hmdb.ca/metabolites/HMDB55594
